Adams-Oliver syndrome 1
Homo sapiens, Rat Genome Database disease ontology annotations

An Adams-Oliver syndrome that has material basis in heterozygous mutation in the ARHGAP31 gene on chromosome 3q13.32-q13.33.

Identifier: DOID:0061344
Synonyms: Adams-Oliver syndrome I; AOS1; APLASIA CUTIS CONGENITA WITH TERMINAL TRANSVERSE LIMB DEFECTS; ARHGAP31-RELATED CONDITION; congenital scalp defects with distal limb reduction anomalies
Parent terms: is a autosomal dominant disease; is a Adams-Oliver syndrome
Evidence codes: IAGP association of genotype and phenotype

Genes annotated directly (1):
- ARHGAP31 (Rho GTPase activating protein 31): IAGP from ClinVar; IAGP from OMIM; IAGP from ClinVar PMID:21565291; 3 more
